cell redox homeostasis
Homo sapiens, Gene Ontology annotations

Any process that maintains the redox environment of a cell or compartment within a cell.

Identifier: GO:0045454
Parent terms: is a cellular homeostasis
Aspect: biological process
Evidence codes: IBA biological aspect of ancestor; IDA direct assay; IEA electronic annotation; IEP expression pattern; IMP mutant phenotype; ISS sequence or structural similarity; NAS non-traceable author statement; TAS traceable author statement

Genes annotated directly (34):
- BOLA1 (bolA family member 1): involved in, NAS PMID:27532772
- NOS1 (nitric oxide synthase 1): involved in, TAS; IEA
- GLRX3 (glutaredoxin 3): involved in, IDA PMID:27519415
- GLRX5 (glutaredoxin 5): involved in, NAS PMID:27532772
- EGLN2 (egl-9 family hypoxia inducible factor 2): involved in, IDA PMID:11595184
- CHD6 (chromodomain helicase DNA binding protein 6): involved in, IMP PMID:16314513
- KRIT1 (KRIT1 ankyrin repeat containing): involved in, IMP PMID:20668652; IBA; IEA
- SLC11A1 (solute carrier family 11 member 1): involved in, TAS
- TXN (thioredoxin): involved in, IDA PMID:2176490; IMP PMID:9108029; IBA
- GSR (glutathione-disulfide reductase): involved in, IEA; IBA
- BOLA3 (bolA family member 3): involved in, NAS PMID:27532772
- GPX1 (glutathione peroxidase 1): involved in, IDA PMID:12829378
- SELENOT (selenoprotein T): involved in, IDA PMID:26866473; IBA; IEA
- NOS3 (nitric oxide synthase 3): involved in, TAS; IEA
- TXNRD2 (thioredoxin reductase 2): involved in, IMP PMID:24601690; IEA; IBA
- TXNRD1 (thioredoxin reductase 1): involved in, IEA; IBA
- TXNDC2 (thioredoxin domain containing 2): involved in, NAS PMID:11399755; IBA
- NQO1 (NAD(P)H quinone dehydrogenase 1): involved in, IEP PMID:21636573
- NFE2L1 (NFE2 like bZIP transcription factor 1): involved in, ISS PMID:10601325; ISS PMID:11342101
- ERO1A (endoplasmic reticulum oxidoreductase 1 alpha): involved in, IMP PMID:29858230
- BOLA2 (bolA family member 2): involved in, IDA PMID:27519415
- NXNL1 (nucleoredoxin like 1): involved in, IDA PMID:21079812
- NOS2 (nitric oxide synthase 2): involved in, TAS; IEA
- TXNRD3 (thioredoxin reductase 3): involved in, NAS PMID:10455115; NAS PMID:35753352; IEA; IBA
- ERP44 (endoplasmic reticulum protein 44): involved in, TAS PMID:11847130
- NFE2L2 (NFE2 like bZIP transcription factor 2): involved in, IMP PMID:29018201; IEA
- HVCN1 (hydrogen voltage gated channel 1): involved in, TAS
- SLC2A10 (solute carrier family 2 member 10): acts upstream of or within, IMP PMID:26376865
- GCLC (glutamate-cysteine ligase catalytic subunit): involved in, IDA PMID:10439045
- DDIT3 (DNA damage inducible transcript 3): acts upstream of or within, IDA PMID:14667815
- SELENOS (selenoprotein S): involved in, IDA PMID:15063746
- GLRX2 (glutaredoxin 2): involved in, TAS PMID:11397793
- GIT1 (GIT ArfGAP 1): involved in, ISS
- SEPHS1 (selenophosphate synthetase 1): involved in, IMP PMID:31607477; IEA

Genes annotated directly: involved in, IBA (7):
- PRDX1 (peroxiredoxin 1)
- PRDX2 (peroxiredoxin 2)
- PRDX3 (peroxiredoxin 3)
- PRDX4 (peroxiredoxin 4)
- PRDX5 (peroxiredoxin 5)
- PRDX6 (peroxiredoxin 6)
- TXN2 (thioredoxin 2)

Complexes and other annotated entities (4):
- BOLA2-GLRX3 iron-sulfur cluster assembly complex: involved in, IDA PMID:27519415
- Mitochondrial BOLA1-GLRX5 iron-sulfur cluster assembly complex: involved in, NAS PMID:27532772
- Mitochondrial BOLA3-GLRX5 iron-sulfur cluster assembly complex: involved in, NAS PMID:27532772
- Spermatid-associated thioredoxin reductase 3 complex: involved in, NAS PMID:35753352
